# ZNF276 (zinc finger protein 276)

Organism: Homo sapiens
Source: ChEA3 tissue library, heart
Content: genes co-expressed with the factor in samples of this tissue

Co-expressed genes (300):
INPP5E, COQ4, PPP6R2, FCSK, TYK2, YJU2B, BRF1, POLM, MBD1, RNF31, ACAP3, CLASRP, DPH7, NPEPL1, PPIL2, MAPK8IP3, BAP1, ZNF76, PACS2, INTS11, DDX51, GAK, PHF2, TMEM94, SGSM3,
INPPL1, TJAP1, POLL, TCHP, MUS81, UCKL1, NELFCD, CTBP1, RALGDS, MIB2, DMAP1, ZBTB48, PCIF1, KMT2B, ARHGEF1, FAM193B, TSNARE1, TBC1D10B, INO80E, CMTR1, ZSCAN18, HEXD, AKT2, LRCH4, SH2B1,
KLHDC4, ASPSCR1, KLC1, MED24, MARK2, GBA2, TRMT2A, ATG16L2, ZNF446, PRPF40B, MTHFSD, MAN2C1, GIGYF1, USP20, ZNF692, STRADA, URGCP, RANBP10, GORASP1, TAF1C, CCDC22, ACTR1B, ACAD9, P4HTM, ANO8,
HDAC6, PHLDB1, CHKB, STARD3, TMEM175, XAB2, CXXC1, SPG7, TAB1, ARHGAP1, TUBGCP2, GPS1, SIN3B, FHIP1B, NECAB3, ELAC2, CTDSP1, PILRB, IFFO1, IGHMBP2, ATG4B, MBD6, ANAPC2, COG4, GIT1,
PLA2G4B, ULK3, PAF1, ARRDC1, TMEM8B, WASH2P, CIAO3, LCAT, ZBTB17, SGTA, PANK4, SNX15, RABEP2, REPIN1, IL11RA, LAMB2, ARAF, UBE2O, LPIN3, TAFAZZIN, DUS1L, DHX30, UBTF, TTC38, ZFYVE21,
AUP1, DNM2, RHOT2, TOP3B, ILKAP, SELENOO, RAB11FIP3, ARHGEF17, PHRF1, NFYC, SHARPIN, POLR3E, LZTR1, PAN2, PRPF6, TNFRSF25, TMEM222, KAT5, CDK9, UCK1, VARS2, USP4, CASKIN2, OSBPL5, TRMU,
RXRB, SEC31B, VPS16, DAB2IP, SBF1, NCAPH2, TTC31, ARHGEF11, MZF1, RGL2, AP2A2, ACBD4, SCNN1D, AKAP8, FAM3A, KAT2A, IFT27, TRIM3, TBC1D13, IL17RC, PACSIN2, MAMDC4, TCEA2, LSM14B, RAB40C,
SCMH1, KIAA0319L, ACTR1A, ANKRD54, SAMM50, LRRC14, SNAPC4, TECPR1, MADD, DPH1, PGAP3, PPP1R37, HSD17B1, DENND4B, LRP5, TBCD, FBF1, CNTROB, APBA3, BAG6, DHPS, RUSF1, RECQL5, VPS28, ZNF362,
FAHD2A, UBN1, VPS26B, RGS12, BORCS8, NAXD, TUFM, HMCES, ZNF783, RNF216, PPOX, PEX10, MYO18A, ERCC1, CUEDC2, TTLL3, CLK3, TMEM201, STK11IP, EIF2B5, INTS1, PRR14, ZFTRAF1, INO80B, PPP5C,
ASCC2, REXO1, CPSF7, TRAPPC12, GPX4, GPSM1, OSBPL7, CIC, PPP1R26, PARP6, GRIPAP1, MGRN1, ENGASE, ZNF517, DDX24, LENG8, MLLT1, GUK1, CARS2, APBB1, ANKS3, XRCC3, PLEKHH3, POLG, NKIRAS2,
PPP1R12C, DXO, GRB2, MIGA2, SRF, DTX3, WRAP73, SPEG, C2CD2L, ZNF862, GGA1, ASAP3, EVL, FNTB, TOM1, FBRSL1, EXOC3, JMJD4, SAT2, GALT, ST3GAL3, LRPAP1, TNK2, RAPGEFL1, ARHGAP4,
PPP2R5D, EIF3G, TLE5, SCRIB, TMEM129, DAZAP1, STX4, GGT7, ATG2A, EVI5L, TRAPPC9, ENKD1, HACL2, SPSB3, PPP2R1A, POLD2, ARF1, DNAJA3, E4F1, POMGNT1, RING1, PLXNB1, SPPL2B, CYTH1, CHST10
